# GOMF_PHOSPHATIDYLSERINE_TRANSFER_ACTIVITY

Organism: Homo sapiens
Source: MSigDB 2026.2.Hs, GO molecular function

phosphatidylserine transfer activity

Members (7):
OSBPL10 OSBPL11 OSBPL5 OSBPL6 OSBPL8 OSBPL9 PRELID3B

Exact source: GO:0140343
